Disease: Glaucoma
Species: Homo sapiens
Database: Comparative Toxicogenomics Database
Identifier: MESH:D005901

Marker or mechanism genes (8):
- CDKN2A (cyclin dependent kinase inhibitor 2A): PMID 21532571
- CDKN2B (cyclin dependent kinase inhibitor 2B): PMID 21532571
- LTBP2 (latent transforming growth factor beta binding protein 2): PMID 19361779, 27149523
- MYLK (myosin light chain kinase): PMID 20375339
- MYOC (myocilin): PMID 30389787, 31959993
- SLC4A4 (solute carrier family 4 member 4): PMID 18614622
- TDRD7 (tudor domain containing 7): PMID 21436445
- TGFB2 (transforming growth factor beta 2): PMID 20375339
